Gene list: 19118092-Table3
Species: Homo sapiens
Database: Harmonizome dataset GeneSigDB Published Gene Signatures
Study: PMID:19118092
Link: http://genesigdb.org/genesigdb/signaturedetail.jsp?signatureId=19118092-Table3
Set type: PubMedID
Association: gene-PubMedID associations by PubMedID of publication reporting gene signature
Measurement: association by data aggregation

Genes (14):
ABCB7, MRPS5, HSPD1, MPV17, AQP4, SNX17, PLCB1, UBE2V2, CDK4, REG3G, CDH13, ADM, CXCL5, PRPS1
